uterine corpus endometrial carcinoma
Caenorhabditis elegans, Alliance of Genome Resources disease annotations

A uterine corpus cancer that is derives from the inner lining of the uterus.

Identifier: DOID:0050939
Parent terms: is a endometrial carcinoma; is a uterine corpus cancer
Evidence codes: IEA electronic annotation

Associated genes (1):
- sftb-1 (Splicing factor 3B subunit 1 domain-containing protein): implicated via orthology, IEA based on HSH155 (Sce)
